thiamine phosphate phosphatase activity
Saccharomyces cerevisiae S288C, Gene Ontology annotations

Catalysis of the reaction: thiamine phosphate + H2O = thiamine + phosphate.

Identifier: GO:0042131
Synonyms: thiamin monophosphate phosphatase; thiamin phosphate phosphatase activity; ThMPase
Parent terms: is a phosphatase activity
Aspect: molecular function
Evidence codes: IDA direct assay

Genes annotated directly (2):
- PHO3 (acid phosphatase PHO3): enables, IDA PMID:2665373
- CTO1 (Cto1p): enables, IDA PMID:26071590
